# normal protein localization to endoplasmic reticulum during vegetative growth

Organism: Schizosaccharomyces pombe
Source: PomBase single-locus phenotype annotations

A cell phenotype observed in the vegetative growth phase of the life cycle in which the localization of a protein to the endoplasmic reticulum is normal (i.e. indistinguishable from wild type).

Genes whose perturbation gives this phenotype (6):
- lac1 (sphingosine N-acyltransferase Lac1): lac1delta (deletion, microscopy) PMID:35008733
- epr1 (ATPase co-chaperone protein): epr1-N339 (partial_amino_acid_deletion, Not assayed or wild type, microscopy) PMID:32735772
- gpp74 (VPS74p family protein): gpp74delta (deletion, microscopy) PMID:32918581
- atg1 (autophagy serine/threonine protein kinase Atg1): atg1delta (deletion, microscopy) PMID:25803873
- oca3 (TPR repeat-containing protein Oca3): oca3delta (deletion, microscopy) PMID:40124504
- lag1 (sphingosine N-acyltransferase Lag1): lag1delta (deletion, microscopy) PMID:35008733

Further genes annotated to more specific terms (2):
nup120, ltc1

Identifier: FYPO:0006378
Synonyms: normal protein localisation to endoplasmic reticulum during vegetative growth; normal protein localization to ER during vegetative growth
Parent terms: is a normal protein localization during vegetative growth
Child terms with annotated genes: normal protein localization to endoplasmic reticulum membrane (1); normal protein localization to perinuclear endoplasmic reticulum (1)
